Relations of Homo sapiens UHRF1 in curated interaction databases, through Pathway Commons

UHRF1 interacts with AHSA1 (BioGRID) [PMID 26693507]; AKT1 (BioGRID) [PMID 36593255]; ANKRD39 (BioGRID) [PMID 33961781]; AOC4P (BioGRID) [PMID 26768845]; APEX1 (BioGRID) [PMID 28986522]; AR (BioGRID) [PMID 34265399]; ARIH1 (IntAct/BioGRID) [PMID 28514442, 33961781]; ATP2A3 (BioGRID) [PMID 33961781]; ATP5PB (BioGRID) [PMID 33961781]; ATR (BioGRID) [PMID 33848395]; AURKA (BioGRID) [PMID 34522170]; BLTP3A (BioGRID) [PMID 15361834]; BRCA1 (BioGRID) [PMID 35284939]; BRD2 (BioGRID) [PMID 30554943]; BRD3 (BioGRID) [PMID 30554943]; BRD4 (BioGRID) [PMID 30554943, 32416067]; BTRC (IntAct/BioGRID) [PMID 23297342, 26768845, 28514442, 33961781, 36593255]; CBX1 (BioGRID) [PMID 36189882]; CBX3 (BioGRID) [PMID 28803780, 34079125]; CCDC22 (BioGRID) [PMID 33961781]; CCDC8 (BioGRID) [PMID 24711643]; CCNDBP1 (IntAct/BioGRID) [PMID 26186194, 28514442, 33961781]; CCNF (BioGRID) [PMID 33729478, 36114006]; CD274 (BioGRID) [PMID 32941674]; CDH1 (BioGRID) [PMID 29466696].
UHRF1 interacts with CENPA (BioGRID) [PMID 34079125]; CFTR (IntAct) [PMID 36012204]; CIT (BioGRID) [PMID 31586073]; CLTC (BioGRID) [PMID 35831314]; CUL1 (BioGRID) [PMID 23297342]; CUL3 (BioGRID) [PMID 35563538]; DAXX (BioGRID) [PMID 33961781]; DBN1 (IntAct/BioGRID) [PMID 26496610]; DDX24 (BioGRID) [PMID 35864588]; DDX3X (BioGRID) [PMID 35831314]; DNMT1 (IntAct/BioGRID) [PMID 17673620, 17934516, 19798101, 19800870, 19943104, 20613874 and 16 more]; DNMT3A (IntAct/BioGRID) [PMID 19798101, 21745816, 22064703]; DNMT3B (IntAct/BioGRID) [PMID 19798101, 22064703, 36458887]; DPPA3 (BioGRID) [PMID 33961781]; E2F4 (BioGRID) [PMID 35253629]; EEF1AKMT3 (BioGRID) [PMID 33961781]; EHMT2 (BioGRID) [PMID 19056828, 19943104, 22064703, 33465813]; ELAVL1 (BioGRID) [PMID 19322201]; ELOA (BioGRID) [PMID 36376892]; EME1 (BioGRID) [PMID 25818288]; ERCC1 (BioGRID) [PMID 25818288]; ERCC4 (BioGRID) [PMID 25818288]; ERG (BioGRID) [PMID 27626314]; ESR1 (BioGRID) [PMID 35666346]; EZH2 (BioGRID) [PMID 22330138, 27634302].
UHRF1 interacts with FAM24B (BioGRID) [PMID 33961781]; FANCD2 (BioGRID) [PMID 30335751, 31180492]; FBXO38 (BioGRID) [PMID 30804394]; FBXW11 (BioGRID) [PMID 26768845]; FBXW7 (BioGRID) [PMID 33658012]; FOXA1 (BioGRID) [PMID 27926873]; FZR1 (BioGRID) [PMID 33306668]; GATA4 (BioGRID) [PMID 35182466]; GLDC (BioGRID) [PMID 34244482]; GSK3B (BioGRID) [PMID 34729304]; H2AC4 (HPRD) [PMID 14993289]; H2AC8 (HPRD) [PMID 14993289]; H2AX (BioGRID) [PMID 28242625]; H2AZ1 (BioGRID) [PMID 35271311]; H2BC10 (IntAct/BioGRID) [PMID 25281560, 34079125]; H2BC21 (BioGRID) [PMID 35271311]; H2BC3 (BioGRID/HPRD) [PMID 14993289, 27248496]; H2BC4 (IntAct/BioGRID) [PMID 25281560, 34079125]; H2BC6 (IntAct/BioGRID) [PMID 25281560, 34079125]; H2BC7 (IntAct/BioGRID) [PMID 25281560, 34079125]; H2BC8 (IntAct/BioGRID) [PMID 25281560, 34079125]; H3-3A (BioGRID) [PMID 33170271, 36089195]; H3-3B (BioGRID) [PMID 33170271, 36089195]; H3-4 (BioGRID) [PMID 22100450, 23161542, 23281010, 23752590, 24813945, 26065575 and 3 more]; H3C1 (IntAct/BioGRID/HPRD) [PMID 14993289, 17967883, 22064703, 22096602, 25281560, 29506131 and 12 more].
UHRF1 interacts with H3C10 (IntAct/BioGRID/HPRD) [PMID 14993289, 17967883, 22064703, 22096602, 25281560, 29506131 and 12 more]; H3C11 (IntAct/BioGRID/HPRD) [PMID 14993289, 17967883, 22064703, 22096602, 25281560, 29506131 and 12 more]; H3C12 (IntAct/BioGRID/HPRD) [PMID 14993289, 17967883, 22064703, 22096602, 25281560, 29506131 and 12 more]; H3C13 (BioGRID) [PMID 21489993, 22294699, 22837395, 23022729]; H3C14 (BioGRID) [PMID 21489993, 22294699, 22837395, 23022729]; H3C15 (BioGRID) [PMID 21489993, 22294699, 22837395, 23022729]; H3C2 (IntAct/BioGRID/HPRD) [PMID 14993289, 17967883, 22064703, 22096602, 25281560, 29506131 and 12 more]; H3C3 (IntAct/BioGRID/HPRD) [PMID 14993289, 17967883, 22064703, 22096602, 25281560, 29506131 and 12 more]; H3C4 (IntAct/BioGRID/HPRD) [PMID 14993289, 17967883, 22064703, 22096602, 25281560, 29506131 and 12 more]; H3C6 (IntAct/BioGRID/HPRD) [PMID 14993289, 17967883, 22064703, 22096602, 25281560, 29506131 and 12 more]; H3C7 (IntAct/BioGRID/HPRD) [PMID 14993289, 17967883, 22064703, 22096602, 25281560, 29506131 and 12 more]; H3C8 (IntAct/BioGRID/HPRD) [PMID 14993289, 17967883, 22064703, 22096602, 25281560, 29506131 and 12 more]; H4C1 (BioGRID) [PMID 30804502]; H4C11 (BioGRID) [PMID 30804502]; H4C12 (BioGRID) [PMID 30804502]; H4C13 (BioGRID) [PMID 30804502]; H4C14 (BioGRID) [PMID 30804502]; H4C15 (BioGRID) [PMID 30804502]; H4C16 (BioGRID) [PMID 30804502]; H4C2 (BioGRID) [PMID 30804502]; H4C3 (BioGRID) [PMID 30804502]; H4C4 (BioGRID) [PMID 30804502]; H4C5 (BioGRID) [PMID 30804502]; H4C6 (BioGRID) [PMID 30804502]; H4C8 (BioGRID) [PMID 30804502].
UHRF1 interacts with H4C9 (BioGRID) [PMID 30804502]; HBS1L (IntAct/BioGRID) [PMID 28514442]; HDAC1 (IntAct/BioGRID) [PMID 15361834, 17934516, 19800870, 20037778, 22411829, 31782885]; HDAC2 (BioGRID) [PMID 31782885]; HDLBP (BioGRID) [PMID 36244648]; HELLS (BioGRID) [PMID 33170271]; HMGA1 (BioGRID) [PMID 35271311]; HNRNPCL2 (BioGRID) [PMID 33961781]; HNRNPH1 (BioGRID) [PMID 26760575]; HNRNPU (IntAct/BioGRID) [PMID 26496610]; HSP90AA1 (BioGRID) [PMID 27489107]; HSPA1A (BioGRID) [PMID 27489107]; HSPA1B (BioGRID) [PMID 27489107]; HSPA7 (BioGRID) [PMID 27489107]; IPO9 (BioGRID) [PMID 35831314]; JUN (BioGRID) [PMID 33844457, 35996525]; KAT2B (BioGRID) [PMID 32726623]; KAT5 (BioGRID) [PMID 19800870, 21045206, 23677994, 29268763, 34558642, 35951156]; KDM1A (BioGRID) [PMID 30357346]; KDM4B (BioGRID) [PMID 33961781]; KIF23 (BioGRID) [PMID 31586073]; KPNA1 (BioGRID) [PMID 33961781]; LASP1 (BioGRID) [PMID 25982273]; LIG1 (BioGRID) [PMID 28803780, 30639225, 32428527, 33097091, 36458887]; LMNB1 (BioGRID) [PMID 34079125].
UHRF1 interacts with LRRK2 (IntAct) [PMID 31046837]; MACROH2A1 (BioGRID) [PMID 28803780]; MBD4 (BioGRID) [PMID 25358258]; MCM3 (BioGRID) [PMID 28803780]; MERTK (IntAct/BioGRID) [PMID 35384245]; MILR1 (BioGRID) [PMID 33961781]; MKI67 (IntAct/BioGRID) [PMID 26949251]; MPG (BioGRID) [PMID 23537643]; MRM3 (IntAct/BioGRID) [PMID 28514442, 33961781]; MSH2 (BioGRID) [PMID 28803780, 31964471]; MSH6 (BioGRID) [PMID 28803780]; MUS81 (BioGRID) [PMID 25818288]; MYC (BioGRID) [PMID 35013218, 36077796, 36424410]; MYCN (BioGRID) [PMID 35013218]; NFATC2 (BioGRID) [PMID 27637333]; NR3C1 (BioGRID) [PMID 33844457]; NTRK1 (BioGRID) [PMID 25921289]; NUCKS1 (BioGRID) [PMID 35271311]; NUPR1 (BioGRID) [PMID 32780723]; OBSL1 (BioGRID) [PMID 24711643]; PADI6 (BioGRID) [PMID 33961781]; PARP1 (BioGRID) [PMID 24782312, 31964471, 34079125, 35271311]; PARP2 (BioGRID) [PMID 24782312]; PCLAF (BioGRID) [PMID 32144273, 36458887]; PCNA (IntAct/BioGRID) [PMID 26496610, 30357346].
UHRF1 interacts with PLD6 (BioGRID) [PMID 28803780]; PLEKHA4 (BioGRID) [PMID 31091453]; PML (BioGRID) [PMID 22945642]; PPP2R5E (BioGRID) [PMID 35831314]; PRC1 (BioGRID) [PMID 31586073]; PRDM16 (BioGRID) [PMID 30462309]; PRKACA (BioGRID) [PMID 15178447]; PRKAR1A (IntAct/BioGRID) [PMID 31980649]; PRKCB (IntAct/BioGRID) [PMID 31980649]; PRKD1 (IntAct/BioGRID) [PMID 31980649]; PRMT5 (BioGRID) [PMID 26597461]; PRPF8 (BioGRID) [PMID 28803780]; PSD2 (BioGRID) [PMID 33961781]; PTGES3 (BioGRID) [PMID 33961781]; RAD18 (BioGRID) [PMID 31076518]; RAF1 (BioGRID) [PMID 36244648]; RB1 (BioGRID) [PMID 16007129]; RNF2 (BioGRID) [PMID 24457600]; RNF4 (BioGRID) [PMID 21252943]; RPL10 (IntAct/BioGRID) [PMID 26496610]; RPL35A (BioGRID) [PMID 33961781]; RRP1B (IntAct) [PMID 20926688]; RSF1 (BioGRID) [PMID 28803780]; S100P (BioGRID) [PMID 33961781]; SAP30 (BioGRID) [PMID 36302855].
UHRF1 interacts with SERBP1 (BioGRID) [PMID 28695742]; SERINC5 (BioGRID) [PMID 35474067]; SETD7 (BioGRID) [PMID 30357346]; SH2D3C (IntAct/BioGRID) [PMID 31980649]; SHFL (BioGRID) [PMID 33961781]; SMARCA5 (BioGRID) [PMID 28803780]; SSRP1 (BioGRID) [PMID 35271311]; STAU1 (BioGRID) [PMID 30948266]; SUV39H1 (BioGRID) [PMID 22330138]; SUZ12 (BioGRID) [PMID 22330138]; TBC1D32 (BioGRID) [PMID 32060556]; TCEAL1 (IntAct/BioGRID) [PMID 19615732, 26186194, 28514442, 33961781]; TET1 (BioGRID) [PMID 36056023]; TGOLN2 (BioGRID) [PMID 35696571]; TMCC2 (IntAct/BioGRID) [PMID 28514442, 33961781]; TOP2A (BioGRID) [PMID 25451918]; TP53 (BioGRID) [PMID 26102039]; TRIM28 (BioGRID) [PMID 22055183]; TRIM67 (BioGRID) [PMID 36215168]; TRPV5 (IntAct/BioGRID) [PMID 26186194, 28514442, 33961781]; UBC (BioGRID) [PMID 34581668]; UBE2D1 (BioGRID) [PMID 29506131, 30104358, 31481468, 33170271, 33961781, 34581668]; UBE2D2 (BioGRID) [PMID 36189882]; UBE2D3 (BioGRID) [PMID 26299963, 27595565, 30392931, 36458887]; UBE2N (BioGRID) [PMID 30357346].
UHRF1 interacts with UBXN6 (BioGRID) [PMID 33961781]; UHRF2 (BioGRID) [PMID 22411829, 30335751]; UQCRB (IntAct/BioGRID) [PMID 26186194, 28514442, 33961781]; USP11 (BioGRID) [PMID 22411829, 36490346]; USP14 (BioGRID) [PMID 30425250]; USP7 (IntAct/BioGRID) [PMID 21268065, 21745816, 22411829, 23297342, 24013172, 26046769 and 8 more]; VIM (BioGRID) [PMID 35831314]; WIPI1 (IntAct/BioGRID) [PMID 26186194, 28514442, 33961781]; WRAP53 (BioGRID) [PMID 29516630]; XRCC5 (BioGRID) [PMID 28803780]; YAP1 (BioGRID) [PMID 36537722]; ZNF18 (IntAct/BioGRID) [PMID 28514442, 33961781]; ZNF263 (BioGRID) [PMID 32051553]; ZNF330 (BioGRID) [PMID 34079125]; ZNF467 (BioGRID) [PMID 33961781]; ZNF691 (BioGRID) [PMID 33961781]; ZPR1 (BioGRID) [PMID 22939629]; ZRANB1 (BioGRID) [PMID 35944360].